PMC9710780-pone.0278155.s001.xlsx-Down-reg DEG-Ex-SZTR
Homo sapiens, Enrichr library Rummagene signatures

Study: PMC9710780
Set type: gene sets mined from supplementary tables of open-access papers
Resource: https://rummagene.com/

Labelled down (198):
FADS3, MYH10, RGS4, NCAM1, NOXA1, GABRD, MPPED2, SLC8A3, RGS7, RFTN1, SLC24A2, LIMCH1, APC, TECPR1, CPSF4, FRMD6, TARBP1, FHL2, UROS, SLC39A10, PIK3R1, EPS8L2, SNRNP70, STX1A, KDM2B,
ENC1, RIC3, CAMK4, TTYH3, DDX10, DENND2B, GAA, SHISA9, MICAL2, AGO1, METTL15, TTLL11, CACNA1E, SNRPA1, CPNE5, ARID1A, MLIP, RECQL5, KCNH1, PRMT8, LNX1, STMN1, DIDO1, RAP1GAP, GAS7,
COQ4, CHM, CPNE4, DCBLD2, TRIM9, MAP1LC3A, VPS41, SIN3B, SLC35D4, SPPL2B, EPB41L4B, CCDC85A, GMCL1, ASCC2, TRIM54, PISD, AMZ1, PLEKHG1, CFAP61, PGBD5, SLC44A5, GPATCH2, JCAD, SDK2, XYLT1,
NIN, POU2F1, GRIA4, FBXO38, KMT5B, VMP1, CCDC3, ATP6V0B, MAPK11, AIG1, TUBA1A, NREP, GIPC1, GMCL2, ICA1, ASXL3, BRSK2, THEMIS, LAMB1, SYN2, LRFN2, SHANK1, VWA5B2, TRIM33, MSL1,
ARHGAP22, GAP43, CACNA1A, STRN, KCTD16, KIF1B, TMEM131, RBM25, YPEL2, ACOT11, TMCO1, GSTO2, BDP1, DOK5, NTRK3, SLC8A2, CAMKK2, SECISBP2, PID1, CHGB, KDM3B, RPH3A, SEC62, ACAP3, AKAP8L,
PRKRIP1, EPS15L1, SMARCA5, ZC3H13, CCPG1, RBM33, NDFIP1, ZBBX, CHD5, NPY1R, PLS3, MAPK8IP3, MMP17, PEX3, SCN2A, PTH2R, NUAK1, FLNA, DDX1, KCNH3, NCALD, SYT13, TMEM259, GBE1, LENG8,
RHOT2, SPATA7, MRFAP1L1, POU6F2, SCN3B, EIF3K, TCERG1, TTC21A, ABCA2, TUBGCP2, NPAS2, PLXND1, CAMK1D, CELF2, PCED1B, SRSF2, CDH4, CD276, NPTXR, DNAH7, DNAH6, CDH10, CEP83, SLC20A2, ETF1,
CDH9, KMT2B, CFAP44, ZNF804B, VARS2, MRFAP1, MARCHF4, ULK2, CAMKV, METTL15P1, ADCY6, SOHLH1, UNC5D, ERC2, TTC7B, NR3C1, GALNTL6, CIRBP, EFCAB6, SH3RF3, ADAMTS8, PPP6R2, ANKRD24
